# ZNF420 (zinc finger protein 420)

Organism: Homo sapiens
Source: ChEA3 tissue library, osteoblast
Content: genes co-expressed with the factor in samples of this tissue

Co-expressed genes (300):
ODR4, ATAD1, ZNF181, ZNF45, ABHD13, DNAJB14, ZNF613, ZNF112, TBCEL, DPY19L4, CAPN7, ZNF614, ZNF134, CCDC126, ZNF322, ZNF260, MYNN, ZNF287, ZBTB11, ZNF197, AASDHPPT, ZMYM5, DCUN1D1, FBXW11, SPAST,
NAA30, ZNF615, CUL3, ARMC8, ZNF354C, DCAF10, HECTD2, FAM135A, DPP8, SCAF11, ZFP37, KIAA0232, TMEM168, TRIM13, ZNF140, ZNF235, ZNF582, FBXO3, HCFC2, NCKAP1, RNF103, ZDHHC17, SLC35A5, RNF19A, ZNF649,
KLHL28, PLEKHA8, CMTM4, ATP11B, TNKS2, PDIK1L, PPP4R2, AP5M1, UBXN4, RANBP17, NDFIP1, TM9SF2, GNPDA2, ZFYVE16, ZNF770, AKAP10, ZNF624, PNPLA8, SEPSECS, ZMAT3, ZNF566, ZNF227, ZNF354A, FAM8A1, ATF2,
ZNF879, TRIM4, ZSCAN21, FSTL1, ADSS2, LATS1, TMEM87A, PLEKHA1, SIKE1, MFAP3, KLHL9, MARCHF7, METTL14, DESI2, SENP6, UBTD2, PAFAH1B1, PPM1A, ZNF189, BBS12, KBTBD7, MIER3, HYCC2, CDC37L1, ZBTB33,
CD58, ZNF570, PTAR1, CGGBP1, ZBTB6, PCDHB13, ZNF12, COG3, ARL14EP, VCPKMT, MSANTD4, ASB7, TMEM106B, ZNF721, ETNK1, GAREM1, TRIM23, PARG, WASL, MYLK4, ZNF329, SEL1L, RALGAPB, RNF139, RAB3GAP1,
TMEM167A, TMED10, NAPEPLD, ZNF84, ANKRD46, RCBTB2, LANCL1, ELMOD2, ZFP28, RHOT1, OR2C3, RBM41, KCNT2, ZNF510, ATF6, GNAQ, EDIL3, RNF170, TRAPPC11, ZNF204P, ZNF81, RNF13, ZBED8L, TRAPPC6B, ZKSCAN7,
AMACR, ARID4B, TM9SF3, ANKRD13C, AGL, ABCD3, CASD1, PTPN4, DTWD2, IL1RAP, DAAM1, ZNF569, ZNF540, ZNF565, FAN1, GAB1, GABPA, CSPP1, ZMYND11, MAN1A2, LIG4, USP38, PABIR1, SLC30A4, FBXL17,
HMG20A, FEM1B, ZNF623, LPGAT1, MMAA, ZFP90, CUL5, TMEM167B, RNF180, SPRED1, PCDHB14, LMBRD1, IFNAR1, DCUN1D4, EXD2, BMPR2, FBXO30, PIGK, ZBTB10, KMT5B, RAVER2, AMMECR1L, ZNF136, PPP4R3B, GSK3B,
RC3H2, CPE, ZNF248, PDZD8, ZNF154, SOS2, CATSPERE, HEATR5A, BMPR1A, TANK, FRS2, SLC38A2, SACM1L, SERINC1, ZNF14, TMEM184C, NUFIP2, RNF217, PRKACB, MARCHF6, GPATCH2L, ZNF10, ARB2A, PGAP1, GNPAT,
DBT, ZBTB34, MAP9, TSTD2, TMX3, GPBP1L1, ZNF418, WWP1, TRAM1, MMGT1, PCDHB15, FPGT, PSEN1, REEP3, RAP1GDS1, CLCC1, ZNF671, AKTIP, AFTPH, ZNF449, CAMSAP2, CRISPLD1, DHX36, ARHGAP5, ZNF24,
VPS54, TOR1AIP1, PGGT1B, RMDN2, CTD-2623N2.3, RAB18, ZNF564, BNIP2, PHF20L1, UBE2W, CCNT2, CCPG1, CMTR2, RPS6KB1, MKLN1, ZNF800, TERF1, ZNF304, ARFIP1, TRPC1, DPY19L3, ZNF597, TRPA1, GORAB, UTP14C,
SNRK, ZMYM2, ZFR, B3GALNT1, CALHM5, VPS13A, RBAK, SESN3, MEX3C, UPRT, GPBP1, TCEA1, SOS1, RIMOC1, ZKSCAN8, SPTLC1, WDR47, MAP2K4, ZKSCAN2, PLXDC2, POGLUT1, EXOC8, ZNF776, TMEM267, LRRC49
